Organism: Homo sapiens
Source: Gene Ontology annotations
Aspect: biological process
Evidence codes: IEA electronic annotation; ISS sequence or structural similarity

Genes annotated directly (1):
- SPI1 (Spi-1 proto-oncogene): involved in, ISS; IEA

GO term: negative regulation of neutrophil degranulation
Any process that stops, prevents, or reduces the rate of neutrophil degranulation.
Identifier: GO:0043314
Synonyms: down regulation of neutrophil degranulation; down-regulation of neutrophil degranulation; downregulation of neutrophil degranulation; negative regulation of neutrophil granule exocytosis
Parent terms: is a negative regulation of myeloid leukocyte mediated immunity; is a negative regulation of leukocyte degranulation; is a regulation of neutrophil degranulation; is a negative regulation of immune response
Regulates: negatively regulates neutrophil degranulation
